Organism: Mus musculus
Source: Mouse Genome Informatics, Mammalian Phenotype annotations of single-gene genotypes

Genes whose perturbation gives this phenotype (1):
- Trp63 (transformation related protein 63): Trp63<tm2Brd>/Trp63<tm2Brd> PMID:10227293; Trp63<tm1Brd>/Trp63<tm1Brd> PMID:10227293

Phenotype: absent epidermis stratum spinosum
absence of the layer of polyhedral cells in the epidermis; shrinkage and adhesion of these cells gives a spiny or prickly appearance
Identifier: MP:0009614
Synonyms: absent prickle cell layer; absent spinous layer; absent stratum spinosum
Parent terms: is a abnormal epidermis stratum spinosum morphology
